Gene set: abnormal thrombosis
Species: Homo sapiens
Database: Harmonizome dataset HPO Gene-Disease Associations
Description: Venous or arterial thrombosis (formation of blood clots) of spontaneous nature and which cannot be fully explained by acquired risk (e.g. atherosclerosis). (Human Phenotype Ontology, HP_0001977)
Link: http://compbio.charite.de/hpoweb/showterm?id=HP:0001977
Set type: phenotype
Association: gene-phenotype associations by mapping disease genes to disease phenotypes
Measurement: association by data aggregation

Genes (66):
- ACVRL1 (activin A receptor like type 1)
- AGGF1 (angiogenic factor with G-patch and FHA domains 1)
- AKT1 (AKT serine/threonine kinase 1)
- ARHGAP31 (Rho GTPase activating protein 31)
- BMPR2 (bone morphogenetic protein receptor type 2)
- C4A (complement C4A (Chido/Rodgers blood group))
- CALR (calreticulin)
- CBS (cystathionine beta-synthase)
- CTLA4 (cytotoxic T-lymphocyte associated protein 4)
- DOCK6 (dedicator of cytokinesis 6)
- ENG (endoglin)
- EOGT (EGF domain specific O-linked N-acetylglucosamine transferase)
- EPOR (erythropoietin receptor)
- F2 (coagulation factor II, thrombin)
- F5 (coagulation factor V)
- F9 (coagulation factor IX)
- FGA (fibrinogen alpha chain)
- FGB (fibrinogen beta chain)
- FGG (fibrinogen gamma chain)
- GDF2 (growth differentiation factor 2)
- GNAQ (G protein subunit alpha q)
- HBB (hemoglobin subunit beta)
- HLA-B (major histocompatibility complex, class I, B)
- HLA-DPB1 (major histocompatibility complex, class II, DP beta 1)
- HRG (histidine rich glycoprotein)
- IDH1 (isocitrate dehydrogenase (NADP(+)) 1)
- IDH2 (isocitrate dehydrogenase (NADP(+)) 2)
- IL10 (interleukin 10)
- IL12RB2 (interleukin 12 receptor subunit beta 2)
- IL23R (interleukin 23 receptor)
- JAK2 (Janus kinase 2)
- KCNQ1 (potassium voltage-gated channel subfamily Q member 1)
- KIF11 (kinesin family member 11)
- MEFV (MEFV innate immunity regulator, pyrin)
- MMACHC (metabolism of cobalamin associated C)
- MPI (mannose phosphate isomerase)
- MPL (MPL proto-oncogene, thrombopoietin receptor)
- MYH7 (myosin heavy chain 7)
- MYH9 (myosin heavy chain 9)
- NOD2 (nucleotide binding oligomerization domain containing 2)
- NOTCH1 (notch receptor 1)
- PDGFRA (platelet derived growth factor receptor alpha)
- PGM1 (phosphoglucomutase 1)
- PIGM (phosphatidylinositol glycan anchor biosynthesis class M)
- PLAT (plasminogen activator, tissue type)
- PROC (protein C, inactivator of coagulation factors Va and VIIIa)
- PROS1 (protein S)
- PRSS1 (serine protease 1)
- PRTN3 (proteinase 3)
- PTEN (phosphatase and tensin homolog)
- PTH1R (parathyroid hormone 1 receptor)
- PTPN22 (protein tyrosine phosphatase non-receptor type 22)
- RBPJ (recombination signal binding protein for immunoglobulin kappa J region)
- SERPINC1 (serpin family C member 1)
- SERPIND1 (serpin family D member 1)
- SH2B3 (SH2B adaptor protein 3)
- SLC2A10 (solute carrier family 2 member 10)
- SMAD4 (SMAD family member 4)
- SPINK1 (serine peptidase inhibitor Kazal type 1)
- STAT4 (signal transducer and activator of transcription 4)
- TET2 (tet methylcytosine dioxygenase 2)
- THBD (thrombomodulin)
- THPO (thrombopoietin)
- TLR4 (toll like receptor 4)
- TP53 (tumor protein p53)
- VHL (von Hippel-Lindau tumor suppressor)
